# autosomal dominant hyper-IgE syndrome 1 with recurrent infections

Organism: Drosophila melanogaster
Source: Alliance of Genome Resources disease annotations
Evidence codes: IEA electronic annotation

A hyper IgE syndrome that has material basis in heterozygous mutation in the STAT3 gene on chromosome 17q21.

Associated genes (1):
- Stat92E (Signal-transducer and activator of transcription protein at 92E): implicated via orthology, IEA based on Stat3 (Mmu)

Identifier: DOID:3261
Synonyms: autosomal dominant HIES; Buckley syndrome; HIES1; hyper IgE recurrent infection syndrome 1; hyper-IgE recurrent infection syndrome 1, autosomal dominant; hyper-IgE recurrent infection syndrome, autosomal dominant
Parent terms: is a autosomal dominant disease; is a hyper IgE syndrome
